Organism: Xenopus tropicalis
Source: Alliance of Genome Resources disease annotations
Evidence codes: IEA electronic annotation

Associated genes (5):
- akr1b1 (aldo-keto reductase family 1, member B1 (aldose reductase)): marker via orthology, IEA based on Akr1b1 (Rno)
- cryaa (crystallin alpha A): marker via orthology, IEA based on Cryaa (Rno)
- ddit3 (DNA damage inducible transcript 3): marker via orthology, IEA based on Ddit3 (Rno)
- gale (UDP-galactose-4-epimerase): implicated via orthology, IEA based on GAL10 (Sce), Gale (Dme), gale-1 (Cel)
- galt (galactose-1-phosphate uridylyltransferase): implicated via orthology, IEA based on GAL7 (Sce), Galt (Dme), Galt (Mmu), galt (Dre)

Further genes annotated to more specific terms (2):
- galk1 (galactokinase 1)
- galm (galactose mutarotase (aldose 1-epimerase))

Disease: galactosemia
A carbohydrate metabolic disorder that involves a defect in galactose metabolism resulting in toxic levels of galactose 1-phosphate in various tissues.
Identifier: DOID:9870
Synonyms: DEFICIENCY OF UDPGLUCOSE-HEXOSE-1-PHOSPHATE URIDYLYLTRANSFERASE; galactosaemia; galactose intolerance; galactosemias; UDPGlucose Hexose 1 Phosphate Uridylyltransferase Deficiency; UTP Hexose 1 Phosphate Uridylyltransferase Deficiency
Parent terms: is a carbohydrate metabolic disorder; is a Metabolic Brain Diseases, Inborn
Child terms with annotated genes: galactosemia 4 (1); galactose epimerase deficiency (1); classic galactosemia (1); galactokinase deficiency (1)
